# protein K11-linked deubiquitination

Organism: Gallus gallus
Source: Gene Ontology annotations
Aspect: biological process
Evidence codes: IEA electronic annotation; ISS sequence or structural similarity

A protein deubiquitination process in which a K11-linked ubiquitin chain, i.e. a polymer of ubiquitin formed by linkages between lysine residues at position 11 of the ubiquitin monomers, is removed from a protein.

Genes annotated directly (2):
- USP37 (ubiquitin specific peptidase 37): involved in, IEA; ISS
- YOD1 (YOD1 deubiquitinase): involved in, IEA; ISS

Genes annotated directly: involved in, IEA (7):
OTUD3, OTUD4, OTUD7A, OTUD7B, TNFAIP3, USP30, VCPIP1

Identifier: GO:0035871
Synonyms: protein K11-linked deubiquitinylation; protein K11-linked deubiquitylation
Parent terms: is a protein deubiquitination
